Phenotype: cell-cell junction maintenance
Species: Danio rerio
Database: ZFIN single-gene phenotypes, by affected structure or process
Description: The maintenance of junctions between cells.
Identifier: GO:0045217
Synonyms: intercellular junction maintenance
Parent terms: is a cell junction maintenance; is a cell-cell junction organization
Child terms with annotated genes: adherens junction maintenance (1)
Aspect: biological process

Genes whose perturbation gives this phenotype (1):
- rras (RAS related): (disrupted) rw0Tg + MO1-rras ZDB-PUB-110131-12

Further genes annotated to more specific terms (1):
prnpb
